Organism: Caenorhabditis elegans
Source: WormEnrichr library Coexpression Predicted GO Biological Process 2018
Set type: genes predicted for the term from their co-expression with genes already linked to it

Genes (113):
abts-4, acly-2, acy-4, aex-1, aex-4, alh-8, alx-1, asp-6, C01C4.3, C04F12.8, C18B2.4, C38C3.4, cal-1, cal-2, cal-8, catp-1, cex-1, cex-2, chc-1, clc-1, clp-4, crn-2, cup-16, cyld-1, cyp-14A5,
cyp-33C7, cyp-34A5, cyp-35B1, dlc-2, dlc-3, dph-3, eol-1, ets-9, F09G2.1, F13D11.3, F26A3.4, F36F2.1, F55C10.5, F56D2.5, F59A7.2, fat-2, fat-3, flp-16, flp-22, glna-1, gpc-1, hen-1, hipr-1, hzl-1, ins-17,
ins-7, ipla-2, iscu-1, klf-1, let-23, lin-45, lip-1, lys-7, mef-2, mod-5, nas-5, ndx-9, nekl-2, nex-1, nhr-112, nimk-1, nlp-40, nlp-7, nrf-5, pad-1, parg-2, pbo-5, pfn-3, pkc-2, pqm-1,
prx-13, pxf-1, pxl-1, R07E3.4, R07E4.3, rabr-2, rme-1, rps-19, scpl-1, scrm-1, scrm-4, skr-3, slc-17.4, sma-4, sod-4, spp-3, sqst-2, sulp-4, swt-1, swt-6, syx-18, syx-2, tag-243, tat-1, tat-3,
tbc-14, ttm-2, twk-1, twk-24, twk-5, unc-87, vamp-8, vhp-1, vps-4, Y32F6A.5, Y37B11A.3, Y40B10A.9, ZC266.1

Set: negative regulation of cellular catabolic process (GO:0031330)
